Lisinopril Action Pathway
Homo sapiens, PathWhiz, Enrichment Map gene sets

Identifier: PW000228

Genes (3):
- AGT (angiotensinogen)
- REN (renin)
- ACE (angiotensin I converting enzyme)
